GO term: base-excision repair
Species: Dictyostelium discoideum
Database: Gene Ontology annotations
Description: In base excision repair, an altered base is removed by a DNA glycosylase enzyme, followed by excision of the resulting sugar phosphate. The small gap left in the DNA helix is filled in by the sequential action of DNA polymerase and DNA ligase.
Identifier: GO:0006284
Synonyms: BER
Parent terms: is a DNA repair
Child terms with annotated genes: base-excision repair, AP site formation (4); base-excision repair, gap-filling (2)
Aspect: biological process
Evidence codes: IBA biological aspect of ancestor; IEA electronic annotation; TAS traceable author statement

Genes annotated directly (3):
- apeA (hypothetical protein): acts upstream of or within, TAS PMID:2580557 | involved in, IBA
- MYH (A/G-specific adenine DNA glycosylase): involved in, IEA; IBA
- xrcc1 (BRCT domain-containing protein): involved in, IEA; IBA

Genes annotated directly: involved in, IEA (7):
apnB, DDB_G0291872, magA, ogg1, repG, uglA, uglB

Genes annotated directly: involved in, IBA (4):
polB, apnA, PNKP, DDB_G0282695

Further genes annotated to more specific terms (2):
polD1, DDB_G0283189
